Organism: Saccharomyces cerevisiae
Source: YeastEnrichr library GO Biological Process 2018
Set type: genes annotated to a Gene Ontology biological process

Genes (50):
- MAK5 (ATP-dependent RNA helicase)
- MAK11 (Mak11p)
- NOP7 (mRNA-binding ribosome synthesis protein NOP7)
- NSA2 (rRNA-processing protein NSA2)
- HIT1 (Hit1p)
- RPF2 (rRNA-binding ribosome biosynthesis protein RPF2)
- TOS4 (Tos4p)
- SPB1 (27S pre-rRNA (guanosine2922-2'-O)-methyltransferase)
- URB1 (Urb1p)
- CAF4 (Caf4p)
- NOP8 (Nop8p)
- DBP9 (ATP-dependent DNA/RNA helicase)
- IPI1 (Ipi1p)
- RPL35A (60S ribosomal protein uL29 RPL35A)
- MAK16 (ribosome biosynthesis protein MAK16)
- RPL7A (60S ribosomal protein uL30 RPL7A)
- RPL8B (60S ribosomal protein eL8 RPL8B)
- SPB4 (ATP-dependent RNA helicase SPB4)
- RLP7 (Rlp7p)
- YTM1 (Ytm1p)
- RPF1 (rRNA-binding ribosome biosynthesis protein RPF1)
- UTP30 (Utp30p)
- CIC1 (Cic1p)
- RPL35B (60S ribosomal protein uL29 RPL35B)
- DBP6 (putative ATP-dependent RNA helicase DBP6)
- NOP53 (Nop53p)
- NOP12 (rRNA-processing protein NOP12)
- RPL1A (60S ribosomal protein uL1 RPL1A)
- HAS1 (ATP-dependent RNA helicase HAS1)
- DBP10 (ATP-dependent RNA helicase DBP10)
- DBP7 (putative ATP-dependent RNA helicase)
- PRP43 (DEAH-box ATP-dependent RNA helicase PRP43)
- NOP2 (rRNA (cytosine-C5-)-methyltransferase NOP2)
- RAI1 (decapping nuclease)
- RRP15 (rRNA-processing protein RRP15)
- NHP2 (snoRNA-binding protein NHP2)
- LAS1 (rRNA-processing protein LAS1)
- NIP7 (ribosome biosynthesis protein NIP7)
- TRM112 (RNA methylation protein TRM112)
- RPL1B (60S ribosomal protein uL1 RPL1B)
- RPL8A (60S ribosomal protein eL8 RPL8A)
- NOP4 (mRNA-binding ribosome biosynthesis protein NOP4)
- SSF1 (rRNA-binding ribosome biosynthesis protein)
- PLM2 (Plm2p)
- SNF6 (Snf6p)
- SNU13 (RNA binding protein SNU13)
- RPL7B (60S ribosomal protein uL30 RPL7B)
- TIF6 (translation initiation factor 6)
- NUG1 (RNA-binding GTPase NUG1)
- ERB1 (ribosome biogenesis protein ERB1)

Set: maturation of LSU-rRNA (GO:0000470)
